GO0022038 corpus callosum development
Homo sapiens, miEAA, miRWalk GO mature

microRNAs (8):
hsa-miR-155-5p, hsa-miR-96-5p, hsa-miR-1229-3p, hsa-miR-124-3p, hsa-miR-92a-3p, hsa-miR-192-5p, hsa-miR-7-5p, hsa-miR-375-3p
